Organism: Gallus gallus
Source: Gene Ontology annotations
Aspect: biological process
Evidence codes: IDA direct assay

Genes annotated directly (2):
- ALB (albumin): involved in, IDA PMID:2746374
- RBP4 (retinol binding protein 4): involved in, IDA PMID:1310111; IDA PMID:2746375

GO term: response to vitamin A
Any process that results in a change in state or activity of a cell or an organism (in terms of movement, secretion, enzyme production, gene expression, etc.) as a result of a vitamin A stimulus.
Identifier: GO:0033189
Parent terms: is a response to vitamin; is a response to lipid
